Disease: Papillon-Lefevre disease
Species: Homo sapiens
Database: GenCC gene-disease validity submissions
Identifier: MONDO:0009490

Genes (1):
- CTSC (cathepsin C): definitive (autosomal recessive, Ambry Genetics); limited (unknown, Labcorp Genetics (formerly Invitae)) PMID:11106356; supportive (autosomal recessive, Orphanet) PMID:16460249
